# specific granule membrane

Organism: Homo sapiens
Source: Gene Ontology annotations
Aspect: cellular component
Evidence codes: IDA direct assay; IEA electronic annotation; TAS traceable author statement

The lipid bilayer surrounding a specific granule, a granule with a membranous, tubular internal structure, found primarily in mature neutrophil cells. Most are released into the extracellular fluid. Specific granules contain lactoferrin, lysozyme, vitamin B12 binding protein and elastase.

Genes annotated directly (3):
- VAMP1 (vesicle associated membrane protein 1): located in, IDA (part of neutrophil) PMID:11391393
- SNAP25 (synaptosome associated protein 25): located in, TAS; IEA
- SNAP23 (synaptosome associated protein 23): located in, TAS; IEA

Genes annotated directly: located in, TAS (88):
ADAM10, ADAM8, ADGRG3, AGPAT2, ALDH3B1, ANO6, AP1M1, ATP11A, ATP6V1D, ATP8A1, ATP8B4, BST1, C3AR1, CD177, CD33, CD36, CD47, CD53, CD59, CD93, CDC50A, CEACAM1, CEACAM3, CEACAM8, CHRNB4,
CKAP4, CLEC12A, CLEC4D, CLEC5A, CMTM6, CYBA, CYBB, DEGS1, DGAT1, DNAJC5, FCAR, FPR2, GPR84, HGSNAT, HMOX2, HVCN1, ITGAL, ITGAM, ITGAV, ITGB2, KCNAB2, LAIR1, LAMTOR1, LAMTOR2, LAMTOR3,
LILRA3, MCEMP1, MLEC, MMP25, MOSPD2, MS4A3, OLR1, ORMDL3, P2RX1, PGRMC1, PLAU, PLAUR, PLD1, PTPRB, PTPRJ, RAB37, RAB44, RAP1A, RAP2B, SCAMP1, SLC15A4, SLC27A2, SLC2A3, SLC2A5, SLC44A2,
SLCO4C1, STK10, STOM, TARM1, TMBIM1, TMC6, TMEM63A, TNFRSF1B, TOM1, TRPM2, TSPAN14, UBR4, VAMP8

Identifier: GO:0035579
Synonyms: secondary granule membrane
Parent terms: is a secretory granule membrane; part of specific granule
